# Genomic Instability

Organism: Homo sapiens
Source: miEAA, TAM Function precursor

microRNAs (3):
hsa-mir-128-1, hsa-mir-128-2, hsa-mir-22
